# GO0046627 negative regulation of insulin receptor signaling pathway

Organism: Rattus norvegicus
Source: miEAA, miRWalk GO mature

microRNAs (1):
rno-miR-144-3p
